chondrodysplasia punctata
Homo sapiens, Alliance of Genome Resources disease annotations

A syndrome that is characterized by abnormal calcification of the epiphyses, causing stippling in radiography.

Identifier: DOID:2581
Synonyms: chondrodysplasia calcificans congenita; chondrodysplasia punctata congenita; chondrodysplasia punctata syndrome; chondrodystrophia calcificans congenita; dysplasia epiphysialis punctata; stippled epiphyses
Parent terms: is a monogenic disease; is a syndrome; is a osteochondrodysplasia
Child terms with annotated genes: X-linked chondrodysplasia punctata 1 (3); X-linked chondrodysplasia punctata 2 (2); rhizomelic chondrodysplasia punctata (5)
Evidence codes: IAGP association of genotype and phenotype; IEA electronic annotation

Associated genes (3):
- ARSL (arylsulfatase L): implicated, IAGP PMID:9409863
- EBP (EBP cholestenol delta-isomerase): implicated, IAGP PMID:10391218
- MSMO1 (methylsterol monooxygenase 1): implicated via orthology, IEA based on msmo1 (Dre)

Further genes annotated to more specific terms (7):
- FAR1 (fatty acyl-CoA reductase 1)
- HDAC6 (histone deacetylase 6)
- AGPS (alkylglycerone phosphate synthase)
- GNPAT (glyceronephosphate O-acyltransferase)
- PEX7 (peroxisomal biogenesis factor 7)
- NSDHL (NAD(P) dependent 3-beta-hydroxysteroid dehydrogenase NSDHL)
- PEX5 (peroxisomal biogenesis factor 5)
